ZNF496 (zinc finger protein 496)
Homo sapiens, ChEA3 tissue library, upper GI

Content: genes co-expressed with the factor in samples of this tissue

Co-expressed genes (300):
RPL12P37 CNOT7P2 SUCLA2P1 MTCYBP4 NPM1P18 SCRT2 TXNL4B EVC2 TMEM132D RP11-571F15.2 FEZF1 TCN2 RP11-356O24.1 PPIL6 NTS RP1-152L7.8 NALF1 IQCJ RPL12P30 RP4-673D20.6 RP11-12N13.1 OR2T33 OR2T32P TUBB8P6 RP11-115M14.1
ANP32BP3 PXMP2 TRBC2 NIPAL4 MAT2B MEMO1P1 KCTD4 RP11-304F15.5 RP11-63K6.4 RP11-392O18.2 MANBA RP11-227H15.7 RPSAP44 RP1-161C16.1 RP11-692M12.5 CTD-3141N22.1 RP11-342F17.1 AC092638.1 FAHD2A RP11-178L8.4 EEF1GP7 ZNF8-ERVK3-1 RP11-317B17.3 AC092641.2 RP4-706A16.3
GRID2IP C11orf87 AC108463.2 RP5-1022E24.6 FREM3 PMCH PTS PHAX CTC-559E9.13 MDH1B RP11-83A24.1 CCK RP11-361M10.3 ZNF675 AFG3L1P ZNF524 RP5-882O7.1 RBAK OTUD3 RPH3A PRR16 ITGAD RP4-539M6.19 GBX2 ZNF683
USP12 GPC5 UNC5D COA6 MTFP1 PLPPR3 SLC38A9 MOB4 IL1RAP DMRT1 RPSAP69 GTSF1 RPL7P26 RPS26P6 MEP1B TPT1P4 WNT7A C19orf81 MGAT5B KCNK10 FAAH2 COX11 ZMAT2 GMPSP1 NCF4
MPPED2 CTB-134H23.3 CHRM3 MYH4 RETREG1 MAML3 VLDLR RP13-33H18.1 PEX12 RP3-337H4.6 RPS3AP34 KHDRBS3 RAB5CP1 ARHGAP4 FSD1L PHEX RARA ANKRD20A7P MRPL53P1 GNG8 RP11-456P18.2 FERRY3 KIF25 AL022397.1 RPL36AP10
RARS1P1 FAHD2CP ZNF709 KIAA0408 USH2A PDGFC FNDC4 TRDMT1 NDUFS2 NME9 MCOLN2 WDHD1 LRRC40 ANXA7 ASB18 SHROOM2 C19orf38 CNTNAP3P1 SEPHS1 RPL12P27 SLC5A12 RP11-173M1.5 PODNL1 YWHAH CREB3L2
GRIK1 PTGER1 CTD-2224J9.4 RP11-114H7.1 RP11-266K4.1 GOLGA8R C14orf119 HRG POLL BRAF GS1-184P14.2 KLHL1 RP1-159A19.3 STRADB TRIM62 CBLN2 PSTPIP1 XKR6 KTI12 LHFPL4 KANK4 F8A3 ARL3 CSPG5 RP11-568J23.1
POLR2K PAH RPL21P107 TRMT44 KCNA2 RP1-40G4P.1 RP11-333E13.2 LRRC4C TXNDC2 COQ2 RP11-214O14.1 RPS26P13 GPX6 PARP11 PEX16 N4BP2L1 GSPT2 TFB1M TMOD1 GIPC2 UBL3 RP11-824M15.3 DGKB PCIF1 RPSAP5
RNASEK-C17orf49 TUBB8P7 CHCHD3 MB21D2 RPS11P5 DFFB ATP6V1E2 RP11-134E15.2 AGGF1P8 SDAD1 ENOX2 ANKRD18DP SELENBP1 RBM12 TFPT GID8 DLGAP3 SUZ12 RP4-665N4.4 PRLHR EXOSC4 SLC35G5 SMKR1 CCT8P1 ADIPOR1
SPATA9 PCDHGB4 IL17RB GBGT1 CEP41 MMAA SYT16 OPRM1 SMIM11B EDAR LMOD2 WASH4P SSX2IP NDUFA5 PACSIN1 KLHDC1 VAMP4 CHODL AKAP6 RP11-471B18.1 RTKN2 ANKS4B RP11-166B14.1 IRF5 WNT16
SLC25A20 PPM1A VSTM2B RGS17 TH PROS1 ADISSP RP11-1094M14.1 CIAO1 GDPD5 SLC25A38 GPR132 PENK TTC12 EIF1 ZNF271P RP11-2J18.1 SBK1 BEGAIN CISD2 RRAGB SLC25A26 ZCCHC12 RPL29P19 NOS1AP
TBX19 EEF1DP1 EEF1B2P2 HCN3 PANO1 NAPG CPNE2 COBL ZNF75D SHQ1 TMEM176A PITHD1 ZNF846 CDCA7L CSMD3 PLEKHH2 QNG1 SV2C TXLNG TRIR ALDH1L2 DOK1 ZNF22 BMS1P15 B4GALT6
